Relations of Homo sapiens EEF1B2 in curated interaction databases, through Pathway Commons

EEF1B2 interacts with AAR2 (BioGRID) [PMID 28515276]; AARS1 (BIND/HPRD) [PMID 11829477]; ACE2 (BioGRID) [PMID 36057605]; ACTB (IntAct) [PMID 15047060]; ACTR6 (IntAct) [PMID 17353931]; ADARB1 (BioGRID) [PMID 32433965]; ADRB2 (BioGRID) [PMID 23798571]; AGR2 (BioGRID) [PMID 30575818]; AHNAK (BioGRID) [PMID 26344197]; AIM2 (IntAct/BioGRID) [PMID 25665578]; AKAP8 (BioGRID) [PMID 26344197]; ANLN (BioGRID) [PMID 31586073]; ANXA1 (IntAct) [PMID 15047060]; ANXA2 (IntAct) [PMID 15047060]; ANXA6 (IntAct) [PMID 15047060]; APP (BioGRID) [PMID 21832049]; ARIH2 (BioGRID) [PMID 31253590]; ARMCX3 (BioGRID) [PMID 31536960]; ASXL1 (BioGRID) [PMID 36180891]; ASXL2 (BioGRID) [PMID 36180891]; ATF3 (IntAct/BioGRID) [PMID 30833792]; ATG5 (IntAct) [PMID 17353931]; ATL3 (BioGRID) [PMID 26344197]; ATP5F1A (IntAct) [PMID 15047060]; ATRX (BioGRID) [PMID 35831314].
EEF1B2 interacts with ATXN3 (BioGRID) [PMID 30455355]; BAP1 (BioGRID) [PMID 35446349]; BATF3 (BioGRID) [PMID 33961781]; BIRC3 (BioGRID) [PMID 30948266]; BMI1 (IntAct/BioGRID) [PMID 34316702]; BRCA1 (BioGRID) [PMID 26831064]; BRD4 (BioGRID) [PMID 32416067]; CAND1 (IntAct/BioGRID) [PMID 21145461]; CAPZB (BioGRID) [PMID 35271311]; CBL (BioGRID) [PMID 36470425]; CCNF (BioGRID) [PMID 33729478, 36114006]; CD274 (BioGRID) [PMID 32941674]; CD4 (IntAct/BioGRID) [PMID 15047060]; CDCA8 (BioGRID) [PMID 35271311]; CDK7 (BioGRID) [PMID 36042349]; CDK9 (BioGRID) [PMID 26209609]; CDKN1A (IntAct/BioGRID) [PMID 30833792]; CEBPD (IntAct/BioGRID) [PMID 30833792]; CFTR (IntAct/BioGRID) [PMID 26618866, 36012204]; CHMP4C (BioGRID) [PMID 31586073]; CIT (BioGRID) [PMID 31586073]; CNR2 (IntAct/BioGRID) [PMID 31616248]; CORO1A (BioGRID) [PMID 33961781]; CRY1 (IntAct) [PMID 23133559]; CSNK2A1 (IntAct/BioGRID/HPRD) [PMID 14729942, 22113938].
EEF1B2 interacts with CSNK2A2 (HPRD) [PMID 14729942]; CUL1 (IntAct/BioGRID) [PMID 21145461]; CUL2 (IntAct/BioGRID) [PMID 21145461]; CUL3 (IntAct/BioGRID) [PMID 21145461, 35563538]; CUL5 (IntAct/BioGRID) [PMID 21145461]; CUL7 (BioGRID) [PMID 24711643]; CYLD (BioGRID) [PMID 27591049]; DDRGK1 (BioGRID) [PMID 32807901]; DDX39B (BioGRID) [PMID 35973989]; DDX3X (IntAct) [PMID 15047060]; DDX5 (IntAct) [PMID 15047060]; DHRS2 (IntAct) [PMID 15047060]; DLD (IntAct/BioGRID) [PMID 29128334]; DNAJA1 (BioGRID) [PMID 22863883]; DNM1L (IntAct/BioGRID) [PMID 29128334]; DOT1L (BioGRID) [PMID 35850772]; DRD3 (HPRD) [PMID 14519448]; EED (BioGRID) [PMID 24457600]; EEF1A1 (IntAct/BioGRID/HPRD) [PMID 2556394, 3169261, 10094407, 22939629, 25862498, 26344197 and 2 more]; EEF1A2 (IntAct/BioGRID) [PMID 17353931, 26344197, 28514442, 33961781]; EEF1D (IntAct/BioGRID/HPRD) [PMID 2556394, 3169261, 10094407, 22863883, 26344197, 28514442 and 2 more]; EEF1G (IntAct/BioGRID/HPRD) [PMID 3169261, 10094407, 16169070, 16189514, 21516116, 22863883 and 8 more]; EFTUD2 (BioGRID) [PMID 28515276]; EGFR (BioGRID) [PMID 24797263]; EIF1B (IntAct) [PMID 17353931].
EEF1B2 interacts with EIF3B (IntAct) [PMID 15047060]; EIF3C (IntAct) [PMID 15047060]; EIF3D (IntAct) [PMID 15047060]; EIF3E (IntAct) [PMID 15047060]; EIF3I (IntAct) [PMID 15047060]; EIF3K (IntAct) [PMID 15047060]; EIF3M (IntAct) [PMID 15047060]; EIF4A2 (IntAct) [PMID 15047060, 17353931]; EIF5 (BioGRID) [PMID 35831314]; ENO1 (IntAct/BioGRID) [PMID 15047060, 22658674]; EP300 (BioGRID) [PMID 30110629, 33742100]; EPB41 (IntAct) [PMID 17353931]; ERP27 (BioGRID) [PMID 33961781]; ESR1 (IntAct/BioGRID) [PMID 31527615]; ESR2 (BioGRID) [PMID 29509190]; EWSR1 (BioGRID) [PMID 24999758]; EZH2 (BioGRID) [PMID 36517590]; FAF1 (BioGRID) [PMID 28443643]; FARSB (IntAct) [PMID 15047060]; FBXO6 (BioGRID) [PMID 22268729]; FBXW7 (BioGRID) [PMID 33658012]; FN1 (IntAct/BioGRID) [PMID 19738201]; FOXO1 (BioGRID) [PMID 36964488]; FZR1 (BioGRID) [PMID 33306668]; GABARAP (IntAct) [PMID 20562859].
EEF1B2 interacts with GABARAPL1 (IntAct) [PMID 20562859]; GABARAPL2 (IntAct) [PMID 20562859]; GAPDH (IntAct) [PMID 15047060]; GFM1 (HPRD) [PMID 2556394]; GH1 (IntAct) [PMID 17353931]; GNAI2 (IntAct) [PMID 15047060]; GPC1 (BioGRID) [PMID 27576135]; GTF2F1 (BioGRID) [PMID 22939629]; H2AX (IntAct/BioGRID) [PMID 20000738]; H2BC10 (IntAct) [PMID 15047060]; H2BC4 (IntAct) [PMID 15047060]; H2BC6 (IntAct) [PMID 15047060]; H2BC7 (IntAct) [PMID 15047060]; H2BC8 (IntAct) [PMID 15047060]; HARS1 (BIND/BioGRID/HPRD) [PMID 11829477]; HDAC6 (BioGRID) [PMID 30009671]; HES4 (IntAct) [PMID 20195357]; HEXIM1 (BioGRID) [PMID 29845934]; HIF1AN (BioGRID) [PMID 31299612]; HLA-B (IntAct) [PMID 17353931]; HMG20B (HPRD) [PMID 2556394]; HNF4A (BIND) [PMID 14988562]; HNRNPA1 (IntAct) [PMID 15047060]; HNRNPA2B1 (IntAct) [PMID 15047060]; HNRNPD (IntAct) [PMID 15047060].
EEF1B2 interacts with HNRNPH1 (IntAct) [PMID 15047060]; HSD17B10 (IntAct/BioGRID) [PMID 29128334]; HSP90AA1 (IntAct) [PMID 15047060]; HSP90AB1 (IntAct) [PMID 15047060]; HSPA5 (BioGRID) [PMID 36042349]; HSPA8 (IntAct/BioGRID) [PMID 15047060, 32687490]; HSPB1 (BioGRID) [PMID 26344197]; HSPD1 (IntAct/BioGRID) [PMID 15047060, 22939629]; HTT (IntAct/BioGRID) [PMID 25959826, 32814053]; HUWE1 (BioGRID) [PMID 25147182]; IGSF8 (BioGRID) [PMID 23463506]; IKBKE (IntAct) [PMID 17353931]; ITFG1 (BioGRID) [PMID 25437307]; ITGA4 (BioGRID) [PMID 22623428]; JUN (IntAct) [PMID 25609649]; KAT6A (BioGRID) [PMID 36180891]; KDM4C (IntAct/BioGRID) [PMID 24981860]; KMT2D (BioGRID) [PMID 26344197]; KPNB1 (IntAct) [PMID 15047060]; LARP7 (BioGRID) [PMID 29845934]; LCK (IntAct/BioGRID) [PMID 15047060, 31980649]; LGALS9 (BioGRID) [PMID 31995728]; LRPPRC (IntAct) [PMID 15047060]; LRRK2 (IntAct) [PMID 31046837]; MAP1LC3B (IntAct) [PMID 20562859].
EEF1B2 interacts with MAPK13 (IntAct) [PMID 19135240]; MAPT (IntAct) [PMID 35063084]; MCC (IntAct) [PMID 17353931]; MCM2 (BioGRID) [PMID 25963833]; MDP1 (BioGRID) [PMID 28675297]; MEPCE (BioGRID) [PMID 29845934]; MGMT (BioGRID) [PMID 16226712]; MLLT6 (IntAct/BioGRID) [PMID 28514442, 33961781]; MME (IntAct) [PMID 15047060]; MOV10 (BioGRID) [PMID 22658674]; MTA2 (IntAct/BioGRID) [PMID 31980649]; MYC (BioGRID) [PMID 29467282]; MYL12A (IntAct) [PMID 15047060]; MYL6 (IntAct) [PMID 15047060]; NAA40 (BioGRID) [PMID 33916271]; NCAPD3 (IntAct) [PMID 29028794]; NCF1 (IntAct/BioGRID) [PMID 30833792]; NCL (IntAct) [PMID 15047060]; NDN (IntAct/BioGRID) [PMID 32529326]; NEK4 (IntAct/BioGRID) [PMID 25798074]; NPM1 (IntAct/BioGRID) [PMID 15047060, 23402259]; NR2C2 (BioGRID) [PMID 30463901]; NTRK1 (BioGRID) [PMID 25921289]; NUDCD2 (BioGRID) [PMID 32665550]; NUP153 (BioGRID) [PMID 22939629].
EEF1B2 interacts with NXF1 (BioGRID) [PMID 22658674]; OPTN (BioGRID) [PMID 33545068]; PAGE4 (BioGRID) [PMID 32698014]; PHB1 (IntAct/BioGRID) [PMID 15047060, 27025967]; PIH1D1 (BioGRID) [PMID 28515276]; PLOD3 (BioGRID) [PMID 22939629]; PPP2R2B (IntAct) [PMID 19156129]; PRKCZ (BioGRID) [PMID 29491746]; PSMA3 (BioGRID) [PMID 30009671]; PTK6 (IntAct/BioGRID) [PMID 31980649]; RACK1 (IntAct) [PMID 15047060]; RAD23A (BioGRID) [PMID 19292762]; RAF1 (IntAct) [PMID 37045861]; RAN (IntAct) [PMID 15047060]; RARA (BioGRID) [PMID 23402259]; RBM39 (BioGRID) [PMID 28302793]; RECQL4 (BioGRID) [PMID 29229926]; RIN3 (IntAct/BioGRID) [PMID 32552912]; RNF8 (BioGRID) [PMID 35831895]; RPL11 (IntAct) [PMID 15047060]; RPL18 (IntAct) [PMID 15047060]; RPL22 (IntAct) [PMID 15047060]; RPL7 (IntAct) [PMID 15047060]; RPL7A (IntAct/BioGRID) [PMID 15047060, 22939629]; RPLP0 (IntAct) [PMID 15047060].
EEF1B2 interacts with RPLP0P6 (BioGRID) [PMID 22939629]; RPLP1 (IntAct) [PMID 15047060]; RPP30 (HPRD) [PMID 16169070]; RPS10 (IntAct) [PMID 15047060]; RPS12 (IntAct) [PMID 15047060]; RPS13 (IntAct) [PMID 15047060]; RPS18 (IntAct) [PMID 15047060]; RPS19 (IntAct) [PMID 15047060]; RPS2 (BioGRID) [PMID 22939629]; RPS24 (IntAct) [PMID 15047060]; RPS3A (IntAct) [PMID 15047060]; RPS4X (IntAct) [PMID 15047060]; RPS7 (IntAct) [PMID 15047060]; RPS8 (IntAct) [PMID 15047060]; RPS9 (IntAct) [PMID 15047060]; RPSA (IntAct) [PMID 15047060]; RPTOR (BioGRID) [PMID 25940091]; SDHA (IntAct/BioGRID) [PMID 29128334]; SH3BGRL (BioGRID) [PMID 34870550]; SHLD3 (IntAct) [PMID 29656893]; SMURF1 (BioGRID) [PMID 23184937]; SNAI1 (BioGRID) [PMID 29331416]; SNRPA (BioGRID) [PMID 22939629]; SOD1 (IntAct/BioGRID) [PMID 29128334]; SOX2 (BioGRID) [PMID 34732716].
EEF1B2 interacts with SPRYD4 (IntAct/BioGRID) [PMID 32296183]; SRRM2 (BioGRID) [PMID 16159877]; SRSF9 (BioGRID) [PMID 22939629]; SSRP1 (IntAct) [PMID 15047060]; STRIP1 (BioGRID) [PMID 22939629]; STRN4 (BioGRID) [PMID 22939629]; TENT5C (BioGRID) [PMID 32963011]; TFAP2C (IntAct) [PMID 24835590]; TFCP2 (BioGRID) [PMID 31501420]; TGFB1 (BioGRID) [PMID 27684187]; TGOLN2 (BioGRID) [PMID 35696571]; TIMP1 (IntAct/BioGRID/HPRD) [PMID 16169070]; TNIP2 (BioGRID) [PMID 27609421]; TNPO1 (IntAct/BioGRID) [PMID 15047060, 35831314]; TPR (BioGRID) [PMID 22939629]; TPT1 (BioGRID) [PMID 25635048]; TRIM28 (BioGRID) [PMID 29955894]; TRIM67 (BioGRID) [PMID 36215168]; TUBA1A (IntAct) [PMID 15047060]; TUBB (IntAct) [PMID 15047060]; UBB (IntAct) [PMID 15047060]; UBC (BioGRID) [PMID 16196087, 17550899]; UBE2M (BioGRID) [PMID 28581483]; UBQLN2 (BioGRID) [PMID 22939629]; UFL1 (BioGRID) [PMID 32807901].
EEF1B2 interacts with ULK2 (IntAct) [PMID 16169070]; UQCRH (BioGRID) [PMID 22939629]; USP7 (BioGRID) [PMID 36243803]; VARS1 (BioGRID) [PMID 3169261, 22863883, 26344197]; VARS2 (HPRD) [PMID 3169261]; VCAM1 (IntAct/BioGRID) [PMID 19738201, 22623428]; VCP (BioGRID) [PMID 35562734]; VDAC1 (IntAct) [PMID 15047060]; VDAC2 (IntAct) [PMID 15047060]; VDAC3 (IntAct) [PMID 15047060]; VHL (BioGRID) [PMID 22234250]; VIM (IntAct) [PMID 15047060]; VIRMA (BioGRID) [PMID 29507755]; WBP2 (BioGRID) [PMID 27578003]; WDR5 (BioGRID) [PMID 33022573]; WWP1 (BioGRID) [PMID 35264565]; YAP1 (BioGRID) [PMID 31501420]; YBX1 (IntAct) [PMID 15047060]; YWHAZ (IntAct) [PMID 15161933]; ZRANB1 (BioGRID) [PMID 35944360].